RBM12
Homo sapiens, miEAA, miRTarBase mature

microRNAs (12):
- hsa-miR-3120-3p
- hsa-let-7b-5p
- hsa-miR-34b-3p
- hsa-miR-4703-5p
- hsa-let-7d-5p
- hsa-miR-4517
- hsa-miR-3942-5p
- hsa-miR-4699-5p
- hsa-miR-34a-5p
- hsa-miR-3156-5p
- hsa-miR-182-5p
- hsa-miR-586
